# stem cell differentiation

Organism: Mus musculus
Source: Gene Ontology annotations
Aspect: biological process
Evidence codes: IBA biological aspect of ancestor; IDA direct assay; IEA electronic annotation; IEP expression pattern; IGI genetic interaction; IMP mutant phenotype; ISO sequence orthology; ISS sequence or structural similarity; NAS non-traceable author statement; TAS traceable author statement

The process in which a relatively unspecialized cell acquires specialized features of a stem cell. A stem cell is a cell that retains the ability to divide and proliferate throughout life to provide progenitor cells that can differentiate into specialized cells.

Genes annotated directly (55):
- A2m (alpha-2-macroglobulin): acts upstream of or within, IDA PMID:19796622
- Bmp4 (bone morphogenetic protein 4): involved in, IDA PMID:23993924
- Bmpr1a (bone morphogenetic protein receptor, type 1A): involved in, NAS PMID:23993924
- Bmpr2 (bone morphogenetic protein receptor type 2): involved in, NAS PMID:23993924
- Dnmt3l (DNA methyltransferase 3-like): involved in, IMP PMID:24074865
- Ell3 (elongation factor RNA polymerase II-like 3): involved in, IMP PMID:22768269; IMP PMID:23273992
- Epcam (epithelial cell adhesion molecule): involved in, IEA; ISO
- Epop (elongin BC and polycomb repressive complex 2 associated protein): involved in, IMP PMID:27863225; IMP PMID:27863226
- Esr1 (estrogen receptor 1 (alpha)): involved in, IDA PMID:25655704
- Etv4 (ets variant 4): acts upstream of or within, IMP (occurs in mammary gland epithelium; results in acquisition of features of somatic stem cell) PMID:18977342
- Foxo4 (forkhead box O4): involved in, ISS; IEA; ISO
- Gpm6a (glycoprotein m6a): involved in, ISS; IEA; ISO
- Hesx1 (homeobox gene expressed in ES cells): acts upstream of or within, IMP PMID:31761678
- Hoxa7 (homeobox A7): acts upstream of or within, IDA PMID:19796622
- Hoxd4 (homeobox D4): acts upstream of or within, IDA PMID:19796622
- Ift80 (intraflagellar transport 80): acts upstream of or within, IMP PMID:30683845
- Jarid2 (jumonji and AT-rich interaction domain containing 2): involved in, IMP PMID:20064375; IMP PMID:20064376; IMP PMID:20075857
- Kit (Kit proto-oncogene receptor tyrosine kinase): involved in, IMP PMID:18258857
- L3mbtl2 (L3MBTL2 polycomb repressive complex 1 subunit): acts upstream of or within, IMP PMID:22770845
- Lif (leukemia inhibitory factor): acts upstream of or within, IDA PMID:22949634 | involved in, IDA PMID:15328362
- Lin28a (lin-28 homolog A): involved in, IMP PMID:18292307; IMP PMID:18604195
- Mettl5 (methyltransferase 5, N6-adenosine): involved in, IMP PMID:32217665; IMP PMID:32783360
- Msx1 (msh homeobox 1): acts upstream of or within, IGI with Msx2 (occurs in branchial arch; results in acquisition of features of preosteoblast) PMID:17693062 | involved in, IEA
- Msx2 (msh homeobox 2): acts upstream of or within, IGI with Msx1 (occurs in branchial arch; results in acquisition of features of preosteoblast) PMID:17693062 | involved in, IEA
- Mtf2 (metal response element binding transcription factor 2): involved in, IMP PMID:20144788; IEA
- Nanog (Nanog homeobox): acts upstream of or within, IMP PMID:16894029; IDA (results in acquisition of features of embryonic stem cell) PMID:20123909
- Nelfb (negative elongation factor complex member B): involved in, IMP PMID:25773599; IBA
- Obox4 (oocyte specific homeobox 4): involved in, IDA PMID:20004198
- Osr1 (odd-skipped related transcription factor 1): involved in, IDA PMID:20171952
- Pax2 (paired box 2): involved in, IDA PMID:20171952
- Pdx1 (pancreatic and duodenal homeobox 1): involved in, ISO; IEA
- Phf19 (PHD finger protein 19): involved in, IMP PMID:23104054; IMP PMID:23160351; IEA
- Phf5a (PHD finger protein 5A): involved in, IEP PMID:27749823
- Pou5f1 (POU domain, class 5, transcription factor 1): acts upstream of or within, IDA (results in acquisition of features of embryonic stem cell) PMID:20123909 | involved in, IMP PMID:23376973; IMP PMID:29153991
- Psmd11 (proteasome (prosome, macropain) 26S subunit, non-ATPase, 11): involved in, ISS; IEA; ISO
- Pum1 (pumilio RNA-binding family member 1): involved in, IMP PMID:24412312
- Runx2 (runt related transcription factor 2): acts upstream of or within, IDA (occurs in branchial arch; results in acquisition of features of preosteoblast) PMID:17693062
- Setd2 (SET domain containing 2): involved in, IMP PMID:25242323
- Setd6 (SET domain containing 6): involved in, IDA PMID:23324626
- Sfrp1 (secreted frizzled-related protein 1): involved in, IEA
- Shc4 (SHC (Src homology 2 domain containing) family, member 4): acts upstream of or within, IMP PMID:22948967
- Smad1 (SMAD family member 1): involved in, IDA PMID:23993924
- Smad5 (SMAD family member 5): involved in, IDA PMID:23993924
- Smad9 (SMAD family member 9): involved in, IDA PMID:23993924
- Sox10 (SRY (sex determining region Y)-box 10): involved in, IEA
- Sox17 (SRY (sex determining region Y)-box 17): acts upstream of or within, IMP (results in acquisition of features of embryonic stem cell) PMID:20123909
- Sox2 (SRY (sex determining region Y)-box 2): acts upstream of or within, IDA (results in acquisition of features of embryonic stem cell) PMID:20123909
- Sox21 (SRY (sex determining region Y)-box 21): involved in, IEA; ISO
- Tcf7l1 (transcription factor 7 like 1 (T cell specific, HMG box)): acts upstream of or within, IMP PMID:16894029
- Ttyh1 (tweety family member 1): acts upstream of or within, IMP PMID:31079925
- Vsir (V-set immunoregulatory receptor): acts upstream of or within, IMP (results in acquisition of features of stem cell) PMID:20042595
- Zfp281 (zinc finger protein 281): involved in, IMP PMID:21915945; IMP PMID:22988117
- Zic3 (zinc finger protein of the cerebellum 3): involved in, IDA PMID:17267691
- Zscan10 (zinc finger and SCAN domain containing 10): involved in, TAS PMID:16971461; TAS PMID:17628018
- Zscan4c (zinc finger and SCAN domain containing 4C): involved in, TAS PMID:20336070

Further genes annotated to more specific terms (134):
Abcg2, Acvr1, Aldh1a2, Ankrd11, Arb2a, Batf, Ccdc88c, Cdc42, Cdh2, Cdk6, Cfl1, Chd2, Cited2, Coro1c, Ctnnb1, Cyp26a1, Cyp26c1, Dicer1, Ece2, Edn1, Edn3, Ednra, Ednrb, Eef1ece2, Efnb1,
Eomes, Erbb4, Ercc2, Ext1, Fancb, Fbxl17, Fbxo21, Fgf15, Fgf2, Fgfr2, Fn1, Folr1, Foxa1, Foxc1, Foxc2, Frzb, Gbx2, Gdnf, Gfap, Ggt1, Grem1, Gsc, Hand2, Hes1, Hhex,
Hif1a, Hnf1b, Hoxb4, Htr2b, Isl1, Jag1, Kbtbd8, Kitl, Klhl12, Lama5, Lmbr1l, Lrp6, Mapk1, Mapk3, Mef2c, Meox1, Mir125b-1, Mir125b-2, Mir126a, Mir130a, Mir155, Mir181c, Mir193b, Mir452, Mir542,
Mir99a, Mirlet7e, Mllt3, Msi2, Myocd, Ndufs6, Nolc1, Notch1, Nrg1, Nrp1, Nrp2, Nrtn, Otud5, Ovol2, Pax3, Pax6, Pdcd6, Pef1, Phactr4, Phox2b, Pitx2, Ptprc, Radil, Rbpj, Rdh10,
Rest, Ret, Sema3a, Sema3c, Sema3d, Sema3f, Shh, Six1, Smad4, Smo, Snai2, Sox18, Sox8, Sox9, Sp7, Srf, T, Tal1, Tapt1, Tbx1, Tbx2, Tcof1, Terc, Tfap2a, Tgfb2,
Trp53, Trp63, Twist1, Ufl1, Wnt10a, Wnt7a, Wnt7b, Xrcc5, Zeb2

Identifier: GO:0048863
Parent terms: is a cell differentiation
Child terms with annotated genes: cardioblast differentiation (14); neural crest cell differentiation (82); stem cell development (77); stem cell fate commitment (7); hematopoietic stem cell differentiation (30); squamous basal epithelial stem cell differentiation involved in prostate gland acinus development (2); hepatoblast differentiation (3); mesenchymal stem cell differentiation (3); respiratory basal cell differentiation (2)
